# multivulva WBPhenotype:0000700

Organism: Caenorhabditis elegans
Source: WormEnrichr library Phenotypes WormBase 2018
Set type: genes associated with a phenotype

Genes (220):
mes-2, usp-46, C49A1.11, bec-1, apc-11, sur-2, par-3, lon-2, Y49E10.4, ZK632.9, pbrm-1, rsp-6, wrt-7, nono-1, F31E3.2, pkc-3, snr-6, dep-1, lin-37, K08F4.3, lin-12, srf-8, sod-4, lin-3, snr-7,
elac-2, mpk-1, ZK418.5, spd-2, mdt-6, cpf-1, Y69H2.17, sma-4, sdc-2, dpl-1, nekl-2, lin-17, hecd-1, efl-2, C32F10.4, ham-3, ubc-9, set-16, nurf-1, sod-1, prp-8, pry-1, lin-36, wrt-4, ccar-1,
elk-2, snr-3, wdr-5.1, phf-15, AH10.4, sur-7, sams-2, zhit-3, snr-5, htz-1, cids-1, mys-1, lin-7, pole-4, cdc-42, lin-31, srf-9, sin-3, ada-2, snr-4, ssb-1, fbf-2, arp-6, T07E3.3, par-1,
rpn-10, arl-5, zfp-1, rpn-12, adss-1, C47D12.2, rbbp-5, noah-1, crn-2, lin-54, rbr-2, cpsf-4, dpy-30, mes-3, let-526, zhit-1, lst-4, rom-1, srf-4, gld-1, efl-1, vps-72, cfp-1, ajm-1, utx-1,
sptl-1, gei-4, isw-1, H39E23.3, glp-1, usp-48, C18H2.4, lin-9, ref-1, snr-1, eps-8, lsm-4, ZK1127.4, mep-1, let-23, sel-2, lst-2, tftc-5, Y60A3A.21, ceh-20, cdk-8, nrd-1, sumv-2, pas-5, lin-1,
sumv-1, dve-1, stu-15, gut-2, let-504, C09G4.4, cpsf-1, let-60, lin-35, pfd-4, eff-1, hda-1, pole-3, sop-3, trr-1, lin-52, din-1, fbf-1, hpl-2, puf-8, ZK1127.3, hmg-1.2, tftc-3, dli-1, mab-21,
egl-43, cpsf-2, tmem-17, athp-2, lin-13, zfp-3, lin-15A, orc-2, die-1, let-418, lin-40, mys-4, rsr-2, gfl-1, dcp-66, met-2, uba-2, hcf-1, epi-1, ceh-31, gtbp-1, K04G2.9, asb-1, par-2, sams-3,
npa-1, cdt-2, dpy-22, zyg-1, ekl-4, pap-1, unc-22, lin-53, smo-1, chp-1, nol-58, unc-64, lin-2, pash-1, lin-39, ZK637.18, ash-2, C33D12.17, mes-4, M03C11.3, snr-2, mrg-1, osm-11, cth-2, vav-1,
arx-5, apr-1, lin-41, lin-15B, epc-1, rpb-11, pop-1, lin-65, let-19, C08B11.9, pitr-1, eya-1, mes-6, cki-2, lin-18, H39E23.2, cids-2, lin-29, lin-61, cpf-2
